mucolipidosis type IV
Mus musculus, Alliance of Genome Resources disease annotations

A mucolipidosis that is characterized by delayed development and vision impairment that worsens over time.

Identifier: DOID:0080490
Synonyms: ML4; ML IV; Mucolipidosis IV; mucolipidosis type 4; type IV mucolipidoses
Parent terms: is a mucolipidosis
Evidence codes: IEA electronic annotation; TAS traceable author statement

Associated genes (3):
- Mcoln3 (mucolipin 3): implicated via orthology, IEA based on Trpml (Dme), cup-5 (Cel)
- Mcoln1 (mucolipin 1): implicated, TAS (Mcoln1<tm1Sasl>) PMID:17924347 | implicated via orthology, IEA based on MCOLN1 (Hsa), Trpml (Dme), cup-5 (Cel), mcoln1a (Dre)
- Mcoln2 (mucolipin 2): implicated via orthology, IEA based on Trpml (Dme), cup-5 (Cel)
